negative regulation of oxidative phosphorylation (GO:0090324)
Rattus norvegicus, miEAA, GO Annotations indirect mature

microRNAs (3):
rno-miR-19b-3p, rno-miR-133a-5p, rno-miR-141-3p
